purine nucleoside metabolic process
Homo sapiens, miEAA, miRPathDB GO Biological process mature

microRNAs (1):
hsa-miR-34a-5p
